penile disease
Rattus norvegicus, Rat Genome Database disease ontology annotations

Pathological processes involving the PENIS or its component tissues.

Identifier: DOID:1529
Synonyms: penile diseases; penis disease; penis diseases
Parent terms: is a male reproductive system disease
Child terms with annotated genes: hypospadias (81); anogenital venereal wart (28); phimosis (6); Peyronie's disease (2); bowenoid papulosis (2); Penile Neoplasms (7); MORM Syndrome (1); priapism (3)
Evidence codes: ISO sequence orthology

Genes annotated directly (3):
- Inpp5e (inositol polyphosphate-5-phosphatase E): ISO from CTD PMID:19668215
- Atrx (ATRX, chromatin remodeler): ISO from CTD PMID:19291773
- Pomc (proopiomelanocortin): ISO from CTD PMID:1358647

Further genes annotated to more specific terms (125):
Top2a, Cbs, Ncr1, Champ1, Kmt2a, Nedd4l, Arcn1, Vars2, Ets1, Phf6, Il10, Dyrk1a, Hdac2, Nr5a1, Pdcd1, Fscn3, Kif1a, Ptpn6, Zeb1, Syvn1, Tnfrsf18, Puf60, Tlr4, Spop, Kat6b,
Foxp3, Ccl20, Mtor, Setbp1, Ep300, Akr1c2, Kdm3b, Il2, Tlr7, Nf1, Snd1, Mapk8, Baz2b, Dnmt3a, Tp53, Ptpn11, Hoxa13, Bcl2, Cic, Acox1, Ctla4, Trrap, Prr12, Camta1, Tcf20,
Fgf8, Cd8a, Slc27a4, Birc2, Tlr2, Foxg1, Il6, Birc3, Usp7, Ogt, Tlr3, Ptges, Myd88, Tgfb1, Cul4b, Fos, Sox9, Rlim, Wnt11, Pik3ca, Il4, Dgkk, Nono, Tp63, Tlr9,
Rph3a, Il12b, Commd8, Pacs1, F13a1, Klrk1, Mdm2, Sdha, Atf3, Tlr8, Kctd1, Srd5a2, Hsd3b2, Gstm1, Ar, Hsd3b1, Ccnd1, Hoxd13, Chd7, Mir200c, Kras, Wdr45, Ddx46, Sbds, Tnf,
Huwe1, Fig4, Mid1, Serpinf1, Wnt8a, Smad3, Cyp1a1, Ankrd11, Cc2d2a, Esr2, Usp9x, Il21, Hras, Fgfr2, Fgf10, Mir494, Gstt1, Cdh11, Qars1, Zfx, Gli3, Hhip, Notch2, Ifna1, Ppbp
